Esophagus (part 4 of 6)
Homo sapiens, Enrichr library Jensen TISSUES

Set type: genes or proteins expressed in a tissue or cell type
Resource: http://tissues.jensenlab.org/

Genes, continued:
GNE, SCRN2, PRSS16, CT45A1, AGAP5, ATXN3, COPS7A, COPS5, SNTA1, APOA4, PERP, UGT1A7, TM2D2, ATP13A2, GAA, ARL10, PPM1G, CTTNBP2, RNF168, FMNL3, A6NFM0, ALKBH3, GIMAP7, TMEM235, FKBP8,
NUP214, LYSET, GABARAP, LMAN1, HINT1, HELQ, IARS1, C1QTNF9, TEAD3, CCL2, BTN1A1, ELP1, PCNT, RPS11, ZNF646, C15orf32, VPS35L, ENTR1, LILRA1, DNASE2, HEMK2, STX6, HLCS, C5orf47, PDZD8,
ZNF827, TTC39B, C6orf118, CCDC181, SLFN12, PRNT, OLFML2B, CDSN, RTL5, SLC25A18, RDH13, LYSMD4, NAP1L4, RNF214, CHD9, CHCHD4, SEMA6B, C3orf36, OSBPL6, EDAR, ITIH3, CDYL, RARG, NGLY1, SEZ6L,
WDR87, SAR1B, THBS3, SGCG, CINP, H2AC17, UFSP1, FAM50B, ZNF385D, DLX4, JDP2, BBS7, CXCL8, HSPB3, KRT34, CD4, SAFB, CEP15, SURF1, NRROS, C1orf198, ASXL2, SLC48A1, RPL32, ATG9A,
ZC4H2, FOXK2, AZIN1, SYAP1, TBC1D9, TPO, PRICKLE1, PAPSS1, C1ORF134, HLA-DPB1, ZDHHC24, TBC1D8, TOE1, CBLB, MRPL15, NLRP6, SFTPD, PIGB, PTPRB, IFT52, PAWR, PEX11A, FOXD4L1, AFG1L, MAP9,
CRB3, PPIP5K1, TACR2, SLC12A3, CDK4, U2AF1, CCDC24, MFSD8, BKGD, FLYWCH2, KIF4B, PIP5K1B, ZNF598, C9JKK2, FAM193B, HRH1, RDH11, SLC39A5, CMTM8, TNFSF10, NUFIP2, RNF157, PPP2R2C, SUMO2, KCNC4,
AQP5, HEPHL1, ATP6V0E2, HEY1, ZNF529, PLEKHH2, KATNIP, TMEM51-AS2, ZNF117, UTP23, MACROH2A1, LTBR, API5, BDKRB2, IFNGR1, ABHD3, CPD, ZNF600, NOL4, CCAR1, LYSMD2, CES3, TRAM2, YDJC, MAP7,
NDUFS3, HSD3B7, HSBP1, RHBDF2, PAAF1, EIF3C, DUSP23, RHOG, SMAD2, LYLDT1, TMEM41A, PPP3R2, FBXO24, TM9SF2, SERINC2, PABIR3, CFD, ADCY8, EPS8L3, EIF2D, TGM1, IL17RE, GAB4, SYDE1, GNAO1,
DOCK6, UBE2F, ANAPC13, MTCL1, PLBD1, PABPC1L2B, RIC8B, POMK, CLCN2, C17orf58, SNX8, CRYZ, KRT10-AS1, DEFB133, CES5A, FUZ, ITPR1, OR8S1, WNT9A, GTPBP1, TAF4B, SLC36A4, ADIPOR2, HYAL4, MAST1,
CCNB1IP1, SLC6A20, CHDH, BEND3, SCD5, TDRD1, ZSWIM1, TCP11L1, RNF13, YTHDC1, TRMT9B, CEMIP2, PNO1, KAT14, EDRF1, FZD7, HFE, DUSP3, DGLUCY, WT1, CYP3A5, CEP68, GCNT4, GUCY1A1, ATP4A,
B3GNT4, PDE5A, CIPC, SPMIP4, ZBTB17, CA7, POMGNT2, LSM12, MFAP2, KCNE1, Q9P1L5, OR10G3, NADK2, LRRC8D, PRPF31, IFT38, ENAH, CST6, GPC3, CNTNAP1, CHRM5, GSK3B, PSPC1, XAGE2, VAMP5,
GTF3C2, GPR141, PLEKHB1, NEURL1, HSPBP1, SLC12A2, RASSF4, IL36A, HPRT1, CIMAP1D, ANO8, ANKRD13A, CFAP53, DNAJB9, NEUROG2, TMT1A, ADAMTS7, IL1R1, ESCO2, SPOUT1, RCN2, ZSCAN23, MSH4, CCNT1, GARIN5A,
KLHDC10, HR, HDAC7, TMEM217, CIDEA, DQX1, KCNA1, DDA1, HNRNPA3, GBP5, GGACT, HPS3, TENM3, NHSL3, SMG9, ORC3, MTFP1, RELT, CFAP157, AP5S1, ZNF681, CRTC1, DEPDC1B, ZNF71, ATP13A1,
DLD, PIGR, VMAC, ZBTB10, TMEM60, ITIH1, ADPRH, CLCA4, NPC2, CDC42EP3, DBI, ABI2, UBE2T, TSPAN6, PUS7L, EFCC1, KLK9, TBX18, SSC5D, ASPH, DPCD, PRPF3, AK1, IDH3G, KNG1,
HOATZ, PLPP3, PSMA5, CEP192, PSME1, LIN9, AHSA1, TTC8, STK25, CLCN5, CCR10, IKZF5, KLHL27, CLOCK, SMIM14, CDIP1, PDCD4, CADM4, VPS4A, KLK1, NFU1, GPKOW, SUN3, CYB5A, VPS13C,
CYP4B1, GABRE, H2AC11, AP1S2, PIK3AP1, USP25, B4GALT4, TNFAIP2, NUP155, TCEAL3, SF3B4, CD8B, TP53INP1, ZNF616, USE1, AKNA, MTA3, METTL18, LSMEM2, DNAJC9, HEATR5A, ERICH4, ZNF624, NDUFS5, CLUH,
INCA1, RNF19B, RXRA, FAM117B, KIN, SIDT2, TRPC1, FMNL2, KLHL33, DNAJC1, RPUSD2, C1QL2, CD52, ITGBL1, PLEKHA5, TXNRD2, OCIAD1, ZFTRAF1, CCDC171, PTP4A1, BRI3BP, KDR, ZNF813, TSPYL4, TRUB1,
CHP1, FANK1, DCAF12L1, CXorf38, PLD4, ZNF528, ZFPM2, MYH9, SSBP1, GRID2IP, FSCN1, CT47B1, HBEGF, APMAP, AP2B1, BOLA2, RNF34, NRIP3, PODNL1, MARCHF8, DEFA1, AFAP1, PPM1M, ACCS, RNMT,
FLVCR2, LPAR6, WDR75, TBX15, PAQR3, MTMR3, SASH3, GPCPD1, CHAMP1, CSF2RA, SLU7, SPCS2, RBMX, DUOXA2, VWA5B2, UBA1, ZC3HAV1L, TMEM184B, BRI3, CCDC61, ZNF473, METTL2B, PRORP, ITPR3, PTPRF,
WBP1L, MYCBP, SPAG9, INKA2, BIN2, ATP6V1C1, VWA8, HJURP, SYNPO2, AMT, PAQR5, F5H7K9, ZFYVE16, RTP2, TANK, PRAM1, H3BQZ7, POLR3C, TNKS2, B4GALNT1, FOXD4L4, CHD5, IL7R, TEF, KICS2,
ITGA4, PSIP1, CENPV, GNAL, SRMS, BARHL1, IL37, CRTAC1, HOXD12, EIF3K, PSMD6, LRPAP1, IL17D, SPTSSA, BAALC, NPRL3, NOP10, KRABD2, ADAM28, CKLF, EPB42, KLF4, RASAL1, RNASEK, ZNF557,
MEIOB, EMD, SCNN1A, CNFN, LZTS2, DRAP1, ARMC8, SH3RF2, EPM2AIP1, CUEDC2, ING2, APTX, STRA13, TAC1, MRPL18, C4B, FGFBP2, DPPA2, MTBP, CDKN1C, LRRC2, MSMP, GAB3, PRR25, PTGER4,
ZBTB38, LRP11, GKN1, SPRR1A, LBH, UCP1, CCNT2, ZNF134, NPY5R, LY75-CD302, FOXM1, DEF6, MECR, UBE2S, SCGB2A1, SLC25A12, EVC2, VIPR2, SEC24A, TRA2B, LELP1, AFF4, LOC81691, OR2AE1, FOXA1,
HSP90AB1, CD200R1, PRH2, PITPNC1, SLC35A2, MOSPD2, TRIM23, RPN2, KEL, CDC25A, RASD2, ACE, ABCD2, PPM1E, ZNF510, ZNF608, NDUFA2, DYDC1, ACSBG2, TAOK2, DHRS11, FGD1, CD300LF, APOBEC2, COQ9,
LCP2, TBC1D8B, EFCAB7, ATP2B2, POP5, PROC, CHD7, C6orf62, ADSS1, BTBD7, CD70, SNX16, ZNF275, C5orf24, TRMT6, PCYOX1, AP2A1, ABCB10, MUC19, CPB2, ERAL1, EPHA3, BAG5, NYNRIN, EPN3,
CEBPE, MORN1, VPS13D, MARS1, NAP1L2, MYO1G, GFAP, GJB5, PNMA8B, ASNS, PARD6A, DDX20, TMEM8B, NIM1K, DGKD, DORIP1, ZNF691, KRT27, TDRD3, BACH2, LOC100996485, RPL15, OR5A2, A8MZ04, IFT27,
RPL21, PCYT2, TASOR2, KLHL4, MAB21L4, APBB2, TACSTD2, PEG3, RAET1L, LPIN2, UGGT1, TRPV4, TMEM177, SMIM2, FRMD1, FIZ1, MYADML2, GYG2, ZBTB1, GNA11, MIMS2, P2RX3, GCFC2, ABHD17B, POLA1,
ZC3H7A, HNRNPAB, RICTOR, COMTD1, UTP14A, BEX1, TIMMDC1, TRIML2, PKNOX2, TTBK2, RNF31, PLP2, DHRS7, MT-ND4L, FZD3, MYL6B, TMEM248, ZFP14, RAB4B, ANTKMT, MRI1, ATP2C1, RLN3, IARS2, F8,
BRCA1, CCDC28B, CD79A, REEP5, PEX39, DNAJC15, MYOM3, CAB39L, STARD5, DEFB131A, NCAM2, C5AR1, FNTA, OR51G1, ADAMTS5, ITPRIPL2, CREBL2, RGS9BP, KLHL10, SLX4IP, MMEL1, DYNLT2, NCOR1, TAB3, SLC3A2,
NPFFR1, COPS7B, PLAAT4, UBE2A, MSRB3, SLC49A4, KDM1A, SPTB, BZW1, AHCY, DNMT3A, CEP19, TP53INP2, ZNF792, TSN, KLHL29, GSTA1, SLC16A9, CD79B, KRT81, ADRM1, DHH, ZNF655, MYOZ2, OR10Q1,
ZNF571, RAB20, KCNMB4, KIAA1671, ARRDC1, BLOC1S3, MED14, PPHLN1, SPN, RGS22, PTPRK, HNRNPA0, CIITA, CDAN1, ZFAND3, NOTCH2NLA, MAST4, DNASE1, WNT7B, CDYL2, IGF2, STOX2, ARVCF, MCIDAS, BLNK,
NR4A3, TGM2, GULP1, PKN2, NECAP1, GPR143, LEUTX, AEBP1, RRS1, CFAP61, LOC100131514, CDH7, CORO2B, CTSH, FREM3, NXF3, GAREM1, ITGAD, NKAIN3, RXFP3, PIF1, STX12, PRICKLE4, ZNF736, SIRPA,
PDXK, RASA4, THRSP, OFCC1, CBR3, MCM7, NBPF20, LRR1, RTL3, ARNT, CBFA2T3, TMEM214, PMP22, CEP78, S100P, PTPRR, IL2RA, NDUFA12, PRIMA1, PDK2, LRRC8A, RAB29, KALRN, RTP4, SLC1A4,
PDLIM5, GPR25, ACSM3, RPP38, TMX3, DDX10, GFRA2, MRM2, PTGIS, GBGT1, IBA57-DT, CXCL1, RUBCN, RRAGA, CA1, ESD, ACO1, ATOSA, C3orf62, PMP2, H7C1X1, ZRSR2P1, ITGB8, COQ5, DHX15,
RC3H2, SPTAN1, CFAP20, YTHDC2, NAV1, LRAT, CFAP92, WRNIP1, ABHD8, H0Y6H1, ACOT9, SNRPG, RNASEK-C17orf49, ACCSL, ATM, CACNB3, PIGU, TTI2, RMND1, AP1S1, MRPS2, TMEM115, SERPINA1, MME, TRUB2,
TAGAP, SEPTIN8, ARFGEF1, SOCS1, TMBIM4, DNTTIP1, RAB12, NXPE3, RAB11FIP5, YWHAQ, GPR137B, MSH6, PIGA, PIP4K2A, TBCCD1, GPATCH4, ZFYVE27, S100A4, BLVRA, TATDN1, FOCAD, RCCD1, TSC22D3, LINC01559, ADAMTS20,
BIK, NSL1, OXSR1, WDR12, CYB561A3, CORO1C, KRTAP21-3, SUSD3, FAM89B, TRPC6, PNLDC1, MROH1, RNF144B, ARF4, B3GNT7, FAM171A1, ZNF502, THAP9, PITX1, LMBRD1, RAB5B, GBP6, SULT1A1, DNM1, MRPL43,
RNF144A, ZNF610, NFIL3, ADGRE5, UNC45A, C1orf56, SCRG1, COX10, JAKMIP3, PREX2, VEGFC, SPHK1, ZNF30, SYTL2, ACOT6, ARHGAP39, DNER, RPS14, FN1, PPP6C, SPRY4, HOMER1, DDB1, TMEM52, LPCAT2,
KHDRBS3, FBXO36, PNPT1, TMPRSS13, DCHS2, UFD1, GTPBP6, KLHL38, WFDC9, GADD45B, MYBBP1A, BHLHE23, ZNF28, GAS2L1, MAGED2, DYNAP, IL33R, HSBP1L1, C2orf72, SGIP1, VSIG10, HUWE1, SLC7A6, ZNF654, ACTB,
IGSF6, CTSB, GRK4, TMEM170A, PTCD1, ST8SIA4, CD274, ITIH6, MUC2, CEL, DIPK1A, TRIM41, SNX27, MAD2L1, CCL21, SAMD5, ATP11B, UGCG, PHYHD1, RELCH, PDGFC, G6PC3, LRRC23, NDUFB1, NUP205,
SLC30A6, CTF1, SNX33, KRT26, OGFOD1, HNRNPR, DPYSL5, ZNF146, CFAP97D1, SLC7A10, KIF5A, PXMP4, PHLPP2, TMEM147, SLC4A5, TDRKH, APC, PPM1F, IGF1R, RAB9A, APOD, ATG7, DMRT2, C3AR1, SLC7A4,
CMSS1, SACM1L, H3-5, SKIC8, MTFR1, TBC1D31, RFC5, FGB, HOXA6, OSGIN2, HDIP1, CDNF, LATS2, MYCL, XBP1, PRKAR1B, IQSEC2, ZNF684, ZNF677, CDH19, SLC12A9, ERLEC1, ARL5A, STOM, IL2RB,
ISOC2, CPEB1, CAND2, NLGN1, FBXL14, URB1, KLHL40, NOAZFP, HMGN5, GLMN, GNLY, LPCAT1, GAK, MCF2L2, ZDHHC8, ACBD3, DCLK3, FIS1, TMCC3, SOD1, CMBL, MRPS31, TMX1, EEF1A1, DNLZ,
CD302, NTRK3, NIPSNAP3A, TMEM65, MED23, CTNS, NDUFB5, N4BP2L1, CLYBL, ATP5MG, CEP126, RPS27L, NEK6, L3MBTL3, ATP6V1A, H2BC6, CALU, EIF2S3, IST1, FANCI, PLEKHG5, CTXN2, ZNF823, C11orf96, ARPC3,
ZNF324, CSPP1, WARS1, RGS17, DCXR, PRPF19, SPTLC1, GPR62, RAVER1, TIMELESS, CC2D1B, SLC25A45, ATL3, RPS2, ZNF77, MRPL50, SNRNP70, SNRNP200, MMD, RAD9A, CEACAM19, GRIN2C, MKLN1, FAM217A, MOB2,
POP7, YIPF7, EXOSC6, MATCAP2, PTCHD1, ACTL6B, H4C9, OR4X2, RESF1, NLRP7, JAG2, NTRK2, ODAD1, SREBF2, EXOG, JRKL, TPR, TTC21B, SEPSECS, TMEM59, ARHGAP35, ZNF763, C4orf46, VEZT, GPC2,
MZT1, DCAF17, ZFP28, APRT, HYLS1, FGA, OTUD5, B4DNW2, CCL28, GIPC3, PHACTR4, TMEM229A, RGPD1, SRM, FBXO30, RNF149, ALDH1A2, CRIPAK, EDF1, SNX18, MCTP1, SLC4A4, MAP3K1, FKBP7, ZMAT5,
ANKLE2, CYP4F3, ERMP1, RPS17, BANK1, AFG2A, FOXO4, YWHAE, GPRASP1, TRIM24, FAM120C, KMT2D, U2AF1L4, C11orf86, KRT1, PTPRU, KRCC1, AK3, RFX3, ARV1, L3MBTL2, NEU2, YWHAB, CHMP2A, NDUFA9,
C1GALT1, MED9, SBDS, LPIN3, TMEM204, MDH2, HCCS, PABPC1L2A, GREB1L, PHB2, RPRD1A, PDZD9, SHMT2, GOLGA4, ZNF675, RGPD8, AP3M1, POU2F1, KLHL5, FSTL1, SCARA3, CREBZF, TNFRSF13B, AGAP2, FGF19,
PID1, ATF7, MRPL4, ANKRD27, ZBTB14, LRRK1, CENPA, RCSD1, KLF9, WFDC3, CNTFR, MLKL, SRR, GPX1, CRCP, CPB1, TOB2, PCDHB11, NEURL4, MRPS15, SYNE1, CASQ2, GLI3, UBE2NL, ENOX1,
TP53BP2, DNAAF2, ETF1, DNPEP, ZZEF1, FOXP4, CCL19, PABPN1L, COL6A3, MVK, DDX27, TOMM20, SMAD7, DUSP22, RGS12, MT1M, SESN2, AGAP6, NMI, KAZN, SIGLEC6, ATF1, PIK3CG, APOM, HORMAD1,
ANO2, ZNF773, ESR1, POLR3E, SORCS1, HPCAL1, GGH, KCNN3, PGM1, TGIF1, RBM25, SYF2, KRI1, TMEM127, RPRD1B, ADCK2, BAZ1B, PADI1, WDR62, F8A2, AKAP11, PAFAH2, ZNF92, TRIM68, SMC4,
MAPK1, UHRF2, DEFB129, FRS3, ARHGAP22, HCRTR2, MORN5, DRC8, CIMIP2A, BCDIN3D, COG1, VANGL2, ZBED10P, KIAA1958, CFAP97, FKTN, ANKRD12, LDB3, BEND5, RPUSD1, USP6NL, MYOC, HSPA4, DCUN1D3, C16orf96,
TNS3, AFMID, PTK2B, PECR, ADAM2, F12, MYO7B, SACK1E, RAB15, EIF2S3B, SDC1, TBX10, CCN3, FAM110C, MMAA, MYLK3, GADD45A, ZNF709, MTSS2, SON, LSM3, STRADB, NXT2, CRIP2, FETUB,
BEST3, TSPAN18, DDX60L, PTGES3, NCOA6, SPATA7, UBE2E3, DEPDC5, PML, SRCIN1, ACTR6, SCAPER, EPHX1, IKBKG, RPL36AL, CRACR2A, GCC2, TTC13, FAM149B1, PRELID2, HTT, FITM1, ABHD5, NUP133, GMIP,
PLEKHA8, POU2AF3, OAZ1, TMEM151B, ZNF524, CNOT10, CDK16, LRRC17, DRC10, FAM209A, TXNDC15, PTX3, SP6, BMAL2, PAQR4, AXIN1, ACVR1, MRPL9, MTHFS, DEFB125, LGI3, KCTD19, SPRYD4, FGD3, SSR2,
SH3YL1, PDGFRL, H4C15, OR2D3, SLC5A9, STARD3, MBD5, ALG9, GCKR, EPHA8, LIPF, ZNF177, KRT35, ETNK2, GCK, FUNDC2, NELFB, HAS2, H2BC5, CIP2A, FBRS, ZNF140, OSBPL8, GOLGA6D, ALS2CL,
GNPDA2, B3GNT8, CTTN, CLEC4E, VCF2, OSBPL3, PFKP, H2AC14, ADGRE2, ARHGEF2, FAXC, GNB3, NUTM1, USP9X, LYPLA2, GLRX, SFRP5, HLA-DRB5, PTCH2, MID1IP1, ELP6, LINC01546, TRAF2, MIS18BP1, ITGB4,
PRICKLE2, HAUS3, PPP1R3D, CCDC47, CD81, GPR78, RNASEL, ATP5MC3, CRX, MMACHC, MRAS, BDP1, CHD8, BST2, ZNF217, KCNJ13, STEEP1, DCUN1D5, OXA1L, URI1, XPA, ARL13A, HASPIN, DNAJC21, UBAP2L,
MAP4K2, EPSTI1, ETFA, GSC2, LFNG, CCDC73, MYL4, SMIM5, DHX40, ATP5MF, PTPN6, SNAPC3, GCSAML, EIF3I, GPRIN1, TET3, PTCHD4, BCL2L11, PGCKA1, LEMD1, HAL, PABPN1, AKT1, RUMY1, PAIP2B,
CLEC2B, C19orf18, BAZ2B, FNDC11, BTBD3, LTBP4, CD28, ADAM33, ODF2L, SPIN4, UQCRFS1, RAB3GAP1, KBTBD4, CEP70, DCDC2, GAPVD1, CACTIN, SLC22A25, PLCD1, CYBRD1, TSPAN8, ETV3, MT-ATP6, GIPC2, COX8A,
CCDC182, FOXO1, SPATA2L, TAF8, RGMB, ABTB2, PRKD2, LAT2, PHPT1, SPNS2, DUSP5, RARS2, AQP1, DUSP12, KDM2B, KRT9, MROH2A, ADAM7, COMMD5, SGPP1, ZNF660, VIPR1, GPR135, KIAA1549, USP53,
DIAPH2, LEMD3, ZNF512B, CCDC138, DDX41, GSTM4, LGALS9B, VPS33B, MRGBP, RNF6, ATG4A, MATN2, HOXA1, CCDC50, GSTA5, TBC1D26, FAIM2, MRPS27, MUS81, C1QB, CERT1, TEX13B, TACO1, CCKAR, MARCHF4,
LRIT3, LOC100506302, PATZ1, NRF1, RORB, RPLP1, PACS2, ILRUN, LCAT, TENT5D, SVIL, KXD1, FILIP1L, KIAA1586, ERLIN1, LRBA, RDH5, FIBP, TAF9B, RPS21, RYK, POC1A, VAMP8, EML6, SLITRK6,
TAF7, HTR2A, SPDYC, HELZ, ZFYVE1, BAG4, PRKCSH, ANKRD23, KIF22, ADAM17, FCRL5, GAB1, CLGN, EIF2S1, PHF12, POLD1, IL4I1, HBA2, VANGL1, FCRL2, DOCK5, SNX5, TNFRSF25, CREG1, LCOR,
PPP1R9A, CSF2RB, TMEM116, ZNF24, PUS3, SLC11A2, AGMO, POFUT2, EPB41L1, OPHN1, GBE1, TTLL7, WFDC5, CNBP, SLC22A3, MTERF1, SOD3, PCNP, GREM2, COX14, DNAAF5, CDKL3, ISG15, ACY1, ARHGAP5,
GADD45GIP1, UTRN, ADAD1, ENDOG, MMP10, NPR1, EMSY, WSCD2, RPL39, KRT72, CRLF1, TMEM11, CRIP1, AGAP4, E2F6, DPH3, CASZ1, KCNH2, PXT1, KIT, FXR2, H3-4, ATP9B, SHROOM1, ZCRB1,
NBL1, MYPN, RGL1, STIP1, DPAGT1, FLT3, UBE2E2, AHSA2P, GMEB2, FGFRL1, HOMEZ, RIMKLA, FMNL1, GCA, TAF11, MCU, WDR70, JKAMP, KRT23, TARBP2, TIMM44, APOL3, SEMA3A, XRN2, PPP1R13B,
KDM2A, WLS, ZCCHC24, AP2A2, ZBTB7A, TMEM151A, CCDC185, RET, LATS1, WDR47, PCGF3, TMEM176A, HAS1, BCLAF1, ATP10D, ACER1, IRAK3, PDCD5, SRSF2, HSPH1, PEMT, PDPN, DGKA, NAMPTP1, CCDC106,
HLTF, TRAPPC6A, AL354898, PLXNC1, MED12L, MED24, CSTF2, KLC3, XRCC5, FOXQ1, MICAL1, VAMP3, LRRC37A2, CCDC66, OMG, PLA2R1, EIF4A3, GFM2, TRAPPC10, OAS2, IFNA1, ITM2B, LAMP2, DUSP19, FAM180B,
ANO5, SLFN13, ABCD4, SLURP1, SETD2, PIN4, FAIM, GABRA4, SMIM11, GPR32, TPRG1L, UBE2D2, EEF1AKMT1, FGF12, NUDT22, PRKCA, AIMP1, SSPN, RAB34, ASB15, TCEANC2, CCDC172, MMS19, TYROBP, ZNF688,
SLC35G2, LIMK2, CYP7A1, CIMAP2, MALSU1, CTNNA3, DRC2, PCBD1, EHMT1, DESI1, PPP1R3C, GRINA, KATNAL1, ZDHHC20, MAST2, XAF1, MED17, KRT36, MPV17, S100A7A, SPZ1, C15orf62, CILP, SMC3, LHFPL5,
SACK1B, SUMF2, TBCA, PILRA, RAET1E, RBM24, MVB12A, BHMT2, TNFRSF21, LRWD1, MTHFD1L, SLA, TBX2, NAT16, ATL1, SPMIP10, PFAS, RPS28, KIFAP3, LOC100506127, SDHB, ARID2, CES1, FGD2, STXBP6,
ANO10, TBC1D17, CSRP1, IRF3, C18orf32, JMJD6, SOSTDC1, GATC, SMG5, ZNF213, CHURC1-FNTB, RASIP1, SHF, KRT20, SAMD13, CDHR4, BORCS7, SGPL1, FCER1G, FOXRED2, WDR19, PKM, POLR2D, POLH, UNC45B,
TRIOBP, CCNP, FAM219A, COX8C, MTA2, UGDH, PLCE1, TAGLN, ZSWIM2, ING3, BMPR2, SSH2, PRPF4, SNRPE, ARL16, MAGEB16, ALAS1, FANCE, FGL2, SETD1A, CALML4, TRIM69, ACSL3, MS4A1, COX7C,
ZNF490, ELAC2, PLA2G4C, SPATA2, ITPK1, SLC2A8, ROBO4, TEKT1, ATP7B, EREG, BLTP3A, LRRC31, TG, PEX13, HS6ST3, NDUFV1, SLC9D1, NKG7, NEDD8, GORASP1, PFDN5, VIM, SPRING1, CD300LG, CGAS,
NGDN, STAB2, TIMCC, USH2A, E9PJI5, RNASEH2A, ATG4D, SPTY2D1, VKORC1, PSMD8, TFRC, EPB41L4B, SLC7A3, NUDT19, PAQR7, ZNF800, SYNE3, PTTG1, CDK10, ETFRF1, DKFZP666M039, HOXD8, TAF12, CLEC11A, ZNF70,
ADSL, FRAT2, LRSAM1, FHL1, CMTR1, TMEM107, ABHD14A-ACY1, CFAP144P1, NDEL1, TRIM66, MRPL37, EHF, SEPTIN4, TANGO6, RIPOR2, P2RY10, IFT88, IGFBP7, SLC25A22, CPNE2, TEX15, TMED2, CIB1, EEF1A2, MCOLN1,
ZCWPW1, IRF2BPL, DBF4, C1orf35, TLN2, SCP2D1, DENND1A, CCDC57, APOF, PLEKHG1, PGBD2, OTUD6B, PPFIA2, FOXC1, PNPLA8, GFRAL, EXOC2, RILPL1, VMA12, KRT24, UBQLN2, GALNT18, MC4R, TEX26, PLEKHA6,
LIPG, PNRC2, IL12A, FAT4, NRSN2, RIN1, CERS6, PDLIM3, P2RY12, AIP, ZBTB44, DDX39A, DNAJC8, ZBTB4, CETN2, PSMB8, AIRE, TEPSIN, NPM3, SURF6, NAA80, IER3IP1, DHX9, PIM3, SULF1,
TOR1B, MRPL16, KNL1, ERP44, USP21, NASP, ST7-OT4, AGGF1, APBB1, MYOZ1, EML2, DEAF1, TRIM2, RHCG, BOC, FIBCD1, PTOV1, DAB2, PSMF1, POLR3GL, STX18, SPHK2, BAG1, TMEM175, MT-CO1,
PER3, GRAMD1B, FUOM, PARL, DNAH6, GYPC, ITGA9, ZNF750, VAT1, RBBP4, SCGB1A1, CYFIP2, SNX17, DNAJC6, TBC1D7, MAML3, MANBA, PDE4D, PABPC3, CIC, ACACB, RSKR, BRD9, KCNH7, XPNPEP1,
SEC22C, TMEM200C, YIPF3, BCL2L1, CYRIA, BRAT1, ZSCAN5A, COG7, AK4, CEP170B, CAP1, PZP, IMPDH2, SEPTIN2, GJB6, SPRR3, PKLR, CCDC74A, WDR1, PPP4R3A, MMP15, KRTAP22-2, PRR33, MACO1, HMGB3,
H4C12, RAC3, KCNH3, TMEM131L, TMBIM1, CX3CL1, CASP7, RHBDD2, ZNF665, MBTD1, ANKRD10, IPO7, SEC22A, POFUT4, TMEM181, TRMO, PAX4, EGFLAM, DEFB114, HRG, CST9, SLC16A2, CSTB, CARHSP1, ELMOD2,
OR10X1, KCNMB1, LENEP, PRSS48, FAM221A, GANAB, HS3ST3A1, SPEN, TNFRSF19, DNAJB14, SCML1, ASTN2, RAB3GAP2, C20orf96, BST1, KITLG, TOX4, MYOG, GPRASP2, EBAG9, BCL7A, POR, LHCGR, KRT37, KCNN4,
ZSCAN5C, FKBP1A, ACADM, GMEB1, AGR2, SERPINB10, CCR2, SPOCK1, CCRL2, PDCL, ERC1, CEBPZOS, PEX16, APAF1, TFF3, PAPOLA, ZBTB37, TMED3, GATA3, CEMIP, HOXA4, CYP39A1, DDR2, WEE1, UBE2N,
MRPL57, NEK1, SFRP2, PCDHB15, RASGRP4, PARD6B, TTLL2, ATP5F1B, CYFIP1, NAT8, CDON, CGN, N4BP2L2, TUBB1, NFYC, FHL2, TMEM132B, SPRR2F, FGF3, TAB2, RPL18A, FASN, ZSWIM9, TMEM185A, IRAK4,
PIKFYVE, MTRFR, SSR1, GGA2, TNFAIP3, WDR64, RAD18, SYNC, ELMOD3, CIBAR1, EEF1D, PLXDC2, SFTPA2, SHFL, GPAT3, ACTN1, PPP1R12C, GALT, GRIP1, STAT4, PCMTD1, NINJ2, RLIM, SSBP2, HPX,
ARL1, ZNF414, MATK, ELL2, MSL3, H2BC7, SEPTIN12, CD1B, TMEM230, NR1D2, REPIN1, CARD16, KLK10, STK32B, TMSB4X, PCDHB16, MAP3K21, AKR1B15, CST7, MYOT, DOP1A, POLR1E, OR4M1, LEF1, TRAPPC11,
CXCL16, ZNF300, GPR63, NHSL2, CSNK1G1, RIDA, DPYSL4, PKP2, HEG1, C1orf216, PORCN, RFC4, SIPA1, DKFZP779J2370, NKX6-3, ARMH3, PXN, PLA2G2A, XIAP, ZNF83, TRPM1, RPS16, SUV39H1, OSR2, UTP11,
ZNF227, TNFRSF10C, QSOX1, ATL2, TMEM41B, SLC6A14, POU3F4, F9, THOC2, MARCHF9, NKD2, MAN2B2, ABI3BP, ZNF251, TMEM208, TATDN2, OCRL, GTF2E1, GAL3ST4, ABCF3, ZNRF3, TMEM14A, RDM1, CDA, APOL4,
KIF9, TONSL, PBK, PGAP6, KRT84, NCR3LG1, RSF1, CHST9, PLCL2, ALDOC, ZNF747, CCDC159, SLC25A15, FGFR4, RFXANK, TRIP4, ZNF500, DTNBP1, RAB1B, DUS3L, ABHD17C, SQOR, BMP2K, SENP3, CNOT11,
SF3A1, SDCBP2, SEMA4A, C1QTNF7, ASB2, ZNF582, ACSS1, REN, STRN3, MAOA, STX16, TMEM139, HSCB, RYBP, SLC11A1, AIG1, TMEM61, GABRB1, EXO5, RPL13, SLC35E2B, DNAJB12, ILKAP, CDCA8, NRGN,
NPLOC4, ZNF710, SPOCK2, AMDHD2, CRTAM, HNRNPH2, AUH, AFG2B, PCCB, KIF17, AGO4, BTF3L4, ALOX5AP, BLOC1S4, SERPINA3, MRPL35, SYTL3, MMADHC, BRSK1, MRPS6, COA7, MLH3, TREM2, LAMA3, NKAP,
ABT1, ATXN7L1, TADA2B, REX1BD, CNPY4, TMEM101, WDR55, GNAT2, USP31, PRXL2C, CILK1, RRP1B, EDNRB, PTGER2, SNAI1, UEVLD, FUT6, ARHGAP30, LGALS7, PAPOLG, RBM33, TRIM51, MARVELD3, CLDN10, SLC38A11,
TNS1, FAM32A, TFPI, CATSPERT, APEX1, CDCA7, PRSS3, HIPK3, WARS2, TSLIG1, LRRC57, FLCN, DLX3, SYT12, CARD8, KMT2A, POU6F2, DCTD, SLC2A3, RWDD2B, GAS2L3, ASIC1, CLIC5, CNTN6, NUDCD2,
FBH1, CORO7-PAM16, PPIE, MTUS2, RPS15, MLIP, REPS2, VAT1L, MPHOSPH6, PRRG1, CDC14B, ACTC1, CEACAM8, WDSUB1, TMEM18, PIK3CD-AS1, NUDT5, PSMC1, IFT74, SPEF1, VWA5B1, CYYR1, CYP2J2, FOLH1, CDH4,
YBX1, TNR, ARHGAP19, ZNF805, LNP1, CHN1, CHPF2, ZNF362, CCDC125, F2R, ENTREP1, KCNH5, CCDC146, CYP26B1, PRRG3, DRAXIN, FANCB, TOR1AIP1, NDUFA7, ADRA2C, RAB6B, COG3, TRDN, EEF2, TFAP2A,
LSM5, C16orf78, ATP10A, MAPKAPK5, RNF220, SPIN1, SLC51B, LIG4, MAML1, TXNL4A, ARL5B, CMTM4, CFAP410, ATP8B2, KIF15, PRRG4, CLXN, FOXF2, SPATA20, HM13, KCTD5, SETD3, MRPL22, USP17L20, IL15RA,
GALP, DOK1, FBXO9, EMC4, DPM3, GGT1, BRD10, SETDB2, LGALS3, ABCC10, ST6GALNAC4, ZNF507, TMOD3, PPP1R14A, ZBED3, CDK17, CDC50B, TTLL11, MCHR1, HLA-DRA, UQCC6, ACBD4, KIF7, CPA1, LARGE1,
PIEZO1, SH3BGRL3, SLC25A11, APPL2, ZNF229, TCHH, METTL23, MIA3, QRFP, GRIN1, TSPAN33, FGR, KHNYN, ESAM, USP47, SOBP, CRELD2, PITX3, WASHC3, ABCC1, SH3GL2, TBC1D2B, RNF14, PHLDB1, SASS6,
CD83, TRIM67, PCDHAC2, PSD3, RPS20, TDRD9, UBE2B, TBX3, SHISAL1, RBBP6, CFAP69, BATF3, BTAF1, CAGE1, FGFBP1, OR52D1, IGF2BP1, ABRAXAS2, CEP83, DLST, TULP3, AMN1, RHBDD3, NFX1, KIF26A,
WDR31, KRT17, AP4B1, MADCAM1, KRTAP20-4, SLC1A3, CHRNA1, RRN3, RPP30, C2CD5, SPATA45, ZNF33B, FBXL6, MARCKSL1, KHDRBS1, SSH1, CDH18, EIF2AK4, USP6, DUSP10, PIGP, TTLL9, IFTAP, APH1A, SIRT1,
PRDM6, ZBED2, AMD1, USH1G, RSPO2, PDE12, RAB3D, CRYBB2, TMSB4Y, CSNK2A2, SH3BP1, ZBED4, LGR6, CGRRF1, CAPN14, FBP1, CREB3L2, FGF11, POTEE, HECTD1, FZR1, UBA52, GRSF1, MGST3, TTLL8,
MAOB, SMOX, NGEF, ZSCAN4, SAXO1, ALG2, CAND1, DBT, RAB5C, MBTPS1, SLX1B, GET1, SEC23B, FADS6, LRIG2, MYBPC2, ATP1A1, PCDH11Y, SMARCC2, PCARE, CARMIL1, EGLN1, DDX6, TNRC6C, HS3ST3B1,
SERPINC1, RESP18, SIDT1, A2BGT6, ZMYND19, TBC1D30, MYO5B, TDP1, HID1, NCAPD2, DUSP4, KIF4A, GNB4, RGS7, HCAR2, AP5M1, RPP14, PDXP, POMT2, DPPA4, WDR37, NR2C1, NFE2, BTN2A1, SLFN11,
SLC27A4, B3GALNT1, POLG, PREPL, PSD2, EFNA2, PAK2, HELLS, HEMGN, ERCC8, SECTM1, RNF146, UBE4B, MOGAT2, ITGB2, ATRN, GFI1, ZNF641, RFXAP, SUSD6, REST, NME5, FDXR, PGLYRP2, MOS,
TMPRSS11E, GGN, QARS, GDPD5, DCTN1, SCN7A, SBNO2, NYAP2, SNRNP27, VPS39, SLC39A11, COL13A1, PRKAB1, DLGAP2, STX10, FXYD4, IFITM2, FAM186A, HHAT, UGP2, C1D, UQCC5, CD1C, TST, P2RY11,
NFATC1, PABPC5, SLC35A5, DDIAS, ASPN, KRT13, IGSF3, CSRNP2, PURG, MAP2K1, GPHRB, RDH10, CT83, LAMA1, SNRNP48, GOLGA6L1, ZNG1A, ASAP1, MFSD1, SLC15A2, NT5C1A, CERS5, RTCA, RNLS, MCF2L,
METTL5, CCDC97, LRRC37A, CEP131, DENND6A, IDS, CDKN2B, USP38, SNED1, DNTTIP2, SIK3, ST3GAL1, PKNOX1, VMO1, TMC3, C18orf54, IFI6, FABP12, HDAC4, ZNF319, PAXX, STK16, MMP28, GRWD1, MARCHF10,
SORBS3, LUM, KIF19, C8orf58, TTPAL, RERG, GPAT2, CTNNB1, SYT5, SLC35H1, CHAF1A, OXCT2, MIOS, RNPEP, RXRB, CKAP2, PDZD11, GPR68, DSC2, FBXW7, CCDC136, FNBP1, LSS, ADGRG4, NONO,
SGTA, MCM3, COQ8A, NIPAL1, GARIN3, THAP3, WDR76, HOXC8, MGAT4A, RNF130, RAB25, CPA5, MEGF11, ZWILCH, TMEM168, PIAS2, GPC5, RUFY2, IGFBP5, CEP55, ZNF572, PLAT, KIF14, MCUR1, GKAP1,
MAPK7, TMEFF2, SRRM1, SOX13, AP1M1, CISD2, KATNA1, OPTN, ZNF184, KRT15, MED21, SPRED2, C14orf39, ZNF568, CD2BP2, ARMC5, CROCC, RWDD3, UBXN7, PPRC1, ALYREF, SLC25A53, SETBP1, NDUFA6, TPT1,
CKMT1B, HCN3, HSPA1B, DAPP1, PNLIPRP3, CRADD, C2orf76, SORL1, LDAF1, EIF2AK2, FAN1, THOP1, PLAAT2, CCDC3, FNDC3B, BEX2, CPSF7, METAP1D, DDX43, PIGX, H1-3, MYO19, FRMD5, GRK2, ACOD1,
MT1E, LYG2, CBR4, AMZ1, GABARAPL3, DHRS13, TRPM7, TIRAP, DEPTOR, GARIN1B, ALDH2, CDV3, PMM1, ACAT1, TSTD2, RASSF1, ARHGDIG, SPIRE2, ACTMAP, IMP4, GJD4, TXLNG, GXYLT2, STS, DLX2,
TLR6, ATXN7L2, SCGB2B2, ZNF250, EIF2AK3, BTBD10, CD22, CTR9, SLC67A1, MYH3, TFR2, SLC24A2, TGM4, ZNF16, GPR50, HAUS2, ARPP19, GLIS2, MBP, UBAC1, RBM15, PTPN23, PARP3, LDHB, HIF1A,
RPGR, C6orf58, CAMK2A, SRPRA, TUBB, TOMM70, FST, SLC8A3, RNH1, HS6ST2, PPM1L, NCOA4, PRAMEF18, ITGA8, SLC25A24, TNFRSF1B, ARIH1, RPS6KA2, OMA1, TMEM50A, FICD, ANKRD36, H2BW2, CHD1, TIAL1,
ZBTB8A, ARHGEF4, OLAH, H4C6, EXPH5, CHADL, EGR1, USP40, CCDC160, MB21D2, HAAO, ITFG2, ATP8B4, ASCC1, SMC1B, MAP7D2, SPINK6, TMEM161A, HEBP2, SLC35D1, NPIPB7, SNUPN, ZNHIT1, NPVF, ARHGEF1,
ADPGK, PDLIM2, RNF112, UCMA, QTGAL, DOT1L, HES7, DYRK2, CENPI, UIMC1, IGDCC4, R3HDM4, DHPS, EPS15, NUP107, ANKH, NME6, LRRC37B, PLPP2, ZDHHC4, PYURF, SERPINA4, PUS10, ANKRD52, INF2,
MRPL41, KCNIP4, ERCC4, UPF1, NBPF15, ZNF107, S100A8, INTS11, KDF1, SLC44A5, OCSTAMP, NAA11, ZNF320, OSM, USP4, BABAM1, ST6GALNAC3, THAP2, NUAK2, CPSF4, TNKS, KAZALD1, TMEM145, ZFP90, GJB3,
TOMM40L, LIF, AMOT, TWF1, BAK1, IFI35, GLP2R, CYTH2, EXOC6, MRPL39, ADNP2, C1orf115, TBC1D22B, POTEG, KIF26B, AARD, FAM27B, SPTBN2, DYNLL2, ZNF585B, TMEM205, CHEK2, SENP1, PHLDB3, SLC25A37,
C19orf38, OLFM2, SH3TC1, B3GNT3, KIR3DX1, PAK6, SELP, GGA1, CRABP1, LMOD1, PGLYRP3, HMCN2, MAP2K6, CSNK1D, PSKH2, ZNF841, BTG1, POM121C, TMOD2, APOB, RAB21, Q8NAX6, WWC2, DEGS1, WIPF1,
RIOK1, PRRT4, PIGS, TIE1, TIFA, ACOXL, PIP, ASL, LCT, KLK12, CNEP1R1, CGREF1, CLDN5, MS4A6A, NUBP2, AMMECR1, ZNF786, KIDINS220, ANKRD49, XPC, PLXNA2, GLB1, CTDSPL2, SRGAP2, MED4,
ZNF195, GCLC, MICAL2, DNAJC7, ABLIM3, FBLIM1, GPC6, RBPMS2, GRK5, DACT3, TJP3, FOXP1, ST8SIA6, ITGAM, C5orf15, TNFSF13B, ATG3, POLR1C, HCFC2, TSPAN3, OGN, ZNF519, INKA1, LRP10, ACTR1B
